Organism: Caenorhabditis elegans
Source: Gene Ontology annotations
Aspect: molecular function
Evidence codes: IBA biological aspect of ancestor; IEA electronic annotation

Genes annotated directly (1):
- ppk-3: enables, IEA; IBA

GO term: 1-phosphatidylinositol-3-phosphate 5-kinase activity
Catalysis of the reaction: a 1-phosphatidyl-1D-myo-inositol 3-phosphate + ATP = a 1-phosphatidyl-1D-myo-inositol 3,5-bisphosphate + ADP + H+.
Identifier: GO:0000285
Synonyms: phosphatidylinositol-3-phosphate 5-kinase activity
Parent terms: is a phosphatidylinositol kinase activity
